Organism: Homo sapiens
Source: Harmonizome dataset TargetScan Predicted Nonconserved microRNA Targets
Set type: microRNA
Association: target gene-microRNA associations predicted using nonconserved miRNA seed sequences
Measurement: association by computational motif search

Genes (418):
LOC100132146, ERICH4, STEAP2, COL8A1, VCF2, ILRUN, HYKK, KLHDC7A, BMP4, TRIM8, PANX3, SSX7, ISCA1, RTN4IP1, IFI16, RAD18, RETREG1, TMX4, NSA2, CADPS2, CDK14, HHIPL1, SCG3, DENND1C, EHF,
PCSK5, UCHL5, CDC14A, PEX13, DENND2D, TRIM62, ACOT7, HDX, RTL4, TEX19, ATP11B, ERVMER34-1, TRIM17, RSAD2, CCBE1, CUL4B, KCNS1, VNN1, KMT2C, APPL1, ZNF589, SLC22A10, KCNJ8, SIRPB1, INTS14,
ATXN7L3B, RIOK1, PRDM7, C15orf62, ABO, SIRPG, GABRA4, JADE1, CES3, USH1C, RDH8, UFC1, SLAMF6, BZW2, NPR2, EYA4, STK32A, CLEC2B, REPS1, MAGEC1, KLHL5, LMX1A, XRCC2, ELN, SLC37A2,
ENTREP2, PRKAA2, HCN4, GNAL, STC1, AP5Z1, EXOC3-AS1, OXCT1, BCR, SLC47A2, TRIM44, PROK1, PTCHD1, RFC3, STAG2, KHK, RBP3, PIK3R6, TCAIM, SSX4, LY75-CD302, SSX5, SSX2, SSX3, FGF12,
CD302, PPP1R7, ANKRD34A, MYO5C, SSX2B, FBXO10, IRF4, BAGE2, BAGE3, SSX4B, RMDN1, AP4S1, MEFV, PRMT2, SLC6A17, ZNF786, AUTS2, ERLEC1, TBC1D3B, RNF224, UBE2QL1, TIPE1, FOS, ZNF439, FABP2,
TBC1D3, NIN, PTPN13, KDM1B, TP53INP2, ITIH2, TBC1D3H, SSX1, TBC1D3C, ETV6, SDS, FRMD4B, ZNF594, NDC1, RIMS1, ZNF558, ZNF557, TBC1D3F, OTULINL, JMJD8, IL5RA, OPN4, BCHE, GDNF, VAMP7,
CARD19, ZIC2, ZNF10, PODN, GRK3, ZNF35, ZNF587, NHEJ1, RHOA, CNPY4, FGF7, GCNT4, USP1, ANKRD23, TKFC, RBM33, CCDC8, SLC25A6, ASB6, SLC37A1, PPM1B, TMEM68, NALCN, COL6A6, SLC24A3,
ECM1, KIF24, ZNF436, SLC24A4, MAP3K6, ATRN, SH3BP2, SP4, EXOG, RS1, FNDC7, DNM1, EPHX3, STX1B, DCLRE1C, TACSTD2, CCDC97, ABCC4, PROM1, GRAPL, POLR3B, NUTM2G, NUTM2D, PPP1R12B, ADCY7,
KCNK10, SLC13A5, YWHAB, ALPK1, JAM3, NKAIN2, LINC02898, PDK3, RHBDD1, DTNA, PKNOX1, DNALI1, STUM, OGT, PLOD1, PLVAP, AGO3, CACNA1B, FAM131B, MRPL44, CTLA4, ZSCAN25, TMSB10, AQP2, CYP1A2,
DNAJC14, P2RX1, AFF3, SLC10A7, ST6GALNAC6, RBM25, BAGE4, ERICH3, UBR2, BAGE5, ELOB, KDM2B, NCAM1, ITGAM, KYAT3, SLC11A2, DRC8, LIMK1, PRKAB2, FAXDC2, DPP9, MEF2C, NDST3, IGFL2, PEAK3,
NETO1, MAK16, TMEM237, RANBP2, NUS1, RBM43, CDKL4, RPS27L, CRACD, FECH, INAVA, ODF2L, MRPS25, PKLR, YY1, SP1, SPIN1, C5AR1, USP13, PAFAH1B2, TAF2, NUGGC, ZNF552, CEND1, VSNL1,
ZNF853, CAST, CCDC117, ERP27, PEG3, KLF5, MYPN, ZNF540, N4BP2L1, RAPGEF1, RAPGEF3, C14orf180, NEXMIF, CD300LB, ZNF568, ATP5MF-PTCD1, PTCD1, RASGEF1C, CCNC, SULT1E1, MAF, NEURL1B, SNIP1, SLFN11, ZNF84,
SHB, SNED1, FUCA2, INPP5E, MRPL35, ZNF343, TMEM130, DCAF8, UVRAG, CTSV, SEPTIN12, SERPINB8, GSDME, MARF1, PTPDC1, SMAD1, SGMS2, SLC25A43, LLGL1, SPATS2L, HLA-F, KIF13A, CLIC6, NSD2, CLEC12B,
DCAF12L2, CHRNA10, ACADS, SNTG1, KIAA0040, TYR, REXO1L1P, PECAM1, PRRC1, KIF16B, GGA2, PSME4, KCNH2, PFAS, SUPT7L, TAF9B, USH2A, STK39, AIPL1, EPHA6, SREK1, VSIR, SYTL5, ZNF22, FLT1,
VTA1, WDR33, NRBF2, COL4A1, TIMP3, ELK4, CLRN1, ESYT2, AHNAK, LRTM2, SERTAD4, ANKRD34C, CDC20B, LMNB2, EDNRB, MTSS1, KANK4, KRT222, TRIM10, LOC100505549, CACNG1, TUBA8, GPLD1, ADGRE2, RSPH4A,
NXPH1, CAPN6, ITGA4, CHST2, MEF2D, ACP1, FAM13B, MYH15, CCDC107, PACSIN3, KRT71, SH2D4A, SPTBN1, ZDHHC17, CLDN10, FCF1, NR1I2, EDNRA, ELMO1, PAX7, TBX15, WBP2NL, ONECUT2, NLRC3, TRAK1,
RPS20, RIC8A, TERF1, CBLN1, C1QTNF3, KCNAB2, DMXL2, ZC3H12D, SLC6A14, SLC10A2, MCOLN3, ADAP2, RBM4, ZFP62, JDP2, KIF21A, ZNF625, TLR7

Gene list: hsa-miR-3650
Link: http://www.targetscan.org/cgi-bin/targetscan/vert_70/targetscan.cgi?mirg=hsa-miR-3650
